VEZF1 (Homo sapiens): relations recorded in MSigDB transcription factor motif sets

VEZF1 has its expression controlled by AHR; ESRRA; FOXA1; FOXN1; FOXO4; GATA1; GATA2; HSF1; JUN; LEF1; MAZ; MEF2A; MYOD1; MYOG; NFE2; PITX2; REL; RELA; REPIN1; SMAD4; SP1; STAT1; STAT3; TFAP4; TFCP2.
VEZF1 has its expression controlled by VDR; YY1.